Term: adenohypophysis
Species: Mus musculus
Database: TISSUES (Jensen lab), knowledge channel; confidence from 1 to 5
Description: The anterior glandular lobe of the pituitary gland.
Identifier: BTO:0000040
Parent terms: part of anterior lobe
Aspect: BrendaTissueOBO

Genes annotated directly: confidence 4, UniProtKB-RC (4):
Spsb1, Sybu, Resp18, Kcnma1
